PLOD1 (Homo sapiens): relations recorded in MSigDB transcription factor motif sets

PLOD1 has its expression controlled by HSF1; HSF2.